Cdc42 protein signal transduction (GO:0032488)
Mus musculus, miEAA, GO Annotations indirect mature

microRNAs (29):
- mmu-miR-3470b
- mmu-miR-129-2-3p
- mmu-miR-466h-5p
- mmu-miR-129-5p
- mmu-miR-26a-5p
- mmu-miR-466l-5p
- mmu-miR-466j
- mmu-miR-124-3p
- mmu-miR-466k
- mmu-miR-301b-3p
- mmu-miR-17-5p
- mmu-miR-340-5p
- mmu-miR-1192
- mmu-miR-466d-5p
- mmu-miR-7b-5p
- mmu-miR-324-3p
- mmu-miR-330-5p
- mmu-miR-133a-3p
- mmu-miR-129-1-3p
- mmu-miR-466m-5p
- mmu-miR-3472
- mmu-miR-495-3p
- mmu-miR-1a-3p
- mmu-miR-3087-3p
- mmu-miR-466q
- mmu-miR-669m-5p
- mmu-miR-199a-5p
- mmu-miR-466i-5p
- mmu-miR-466n-5p
